Organism: Homo sapiens
Source: Enrichr library Rare Diseases GeneRIF ARCHS4 Predictions
Set type: genes associated with a disease
Resource: https://www.ncbi.nlm.nih.gov/gene/about-generif

Genes (200):
KCNC1, SYT11, ATP9A, CLIP2, PNMA8B, PLEKHB1, LGI3, ADAM11, STXBP1, CHN1, PRKAR1B, NCDN, THRA, SLC6A7, MTSS2, SLC22A17, PSD, B3GAT1, CAMK2A, ARHGEF25, KIF3C, SEPTIN3, KCNQ2, CNTNAP1, RTN3,
FEZ1, SNAP91, GPRC5B, KCNS1, SNPH, DOCK3, ASPNAT, PPP3R1, GABBR1, IQSEC3, UNC13A, NDFIP1, TSPAN7, SEPTIN4, CTNND2, KIAA0513, MTURN, PHF24, AK5, ATP2B3, RIMS3, LYNX1, APLP1, KCNJ10, GRIN1,
CORO2B, EPB41L1, FAIM2, DNM1, RPH3A, TUBB4A, DCLK1, SLC1A2, KCNJ4, CAMK2B, SRCIN1, PAQR6, SNAP25, AGAP2, RAPGEF4, NDRG2, APBA1, ADORA1, SEPTIN5, PCDHGC5, PTGDS, HCN2, CEND1, SYN1, CALM3,
SCRN1, ATP1B2, MEGF8, ABCA2, KIF1A, GAS7, KCNH3, KIF1B, UNC5A, PPFIA4, RAB3A, NRXN2, DLGAP1, NAPB, SNCB, VAMP2, CHRM1, NCS1, FAM168A, ATP1A3, MAPK8IP1, CACNG7, GDI1, HPCAL4, MAPK8IP2,
TMEM59L, SYNGR1, VSNL1, SCD5, MAPRE3, GALNT17, CABP1, ENO2, NSG2, SLC12A5, NFASC, CADM4, SYT1, TMEM151B, DIRAS1, SPTBN4, CAMKK2, KCNA2, CA11, CPLX2, IDS, JPH3, JPH4, RUNDC3A, ATP2B2,
RASGRF1, DLG4, NRGN, FAM163B, KNDC1, SYP, SLC6A1, PREPL, SLC17A7, FBXL16, STMN3, DIRAS2, YWHAG, CCK, LMTK3, SCN2B, KCNT1, TMEM151A, NYAP1, SCAMP5, CLSTN3, CASKIN1, TMOD2, SLC8A2, NPTXR,
PPP2R2C, SPTAN1, SLC25A23, CLIP3, PRRT2, PDZD4, DNAJB2, SV2A, YWHAH, CPLX1, HPCA, SYN2, CHD5, SLC6A17, NGEF, MBP, SV2B, KCNJ9, APBB1, PIANP, PNMA2, ATP1A2, GNAO1, CALY, BRSK1,
OLFM1, GABRD, ADGRB2, BSN, CPNE6, CALM1, NDRG4, DTNA, RP5-1187M17.10, PACSIN1, ARNT2, PTPN5, B4GAT1, CADM3, MAP1A, PHYHIP, STX1B, KIF5A, DNAJC6, LRRC4B, FAM131B, RAB6B, PPFIA3, ARHGEF4, SULT4A1

Set: Dysautonomia like disorder
